# TG(20:2n6/24:0/20:4(8Z,11Z,14Z,17Z))

Organism: Homo sapiens
Source: Harmonizome dataset HMDB Metabolites of Enzymes
Set type: metabolite
Association: protein-metabolite associations by manual literature curation
Measurement: association by literature curation

Genes (34):
- MOGAT1 (monoacylglycerol O-acyltransferase 1)
- LIPF (lipase F, gastric type)
- LIPC (lipase C, hepatic type)
- APOA1 (apolipoprotein A1)
- PNLIPRP2 (pancreatic lipase related protein 2 (gene/pseudogene))
- APOE (apolipoprotein E)
- CPT1A (carnitine palmitoyltransferase 1A)
- DGAT2 (diacylglycerol O-acyltransferase 2)
- DGAT1 (diacylglycerol O-acyltransferase 1)
- PNLIP (pancreatic lipase)
- MTTP (microsomal triglyceride transfer protein)
- APOA5 (apolipoprotein A5)
- MGLL (monoglyceride lipase)
- LIPG (lipase G, endothelial type)
- SLC27A1 (solute carrier family 27 member 1)
- APOB (apolipoprotein B)
- CPT1B (carnitine palmitoyltransferase 1B)
- PNPLA3 (patatin like domain 3, 1-acylglycerol-3-phosphate O-acyltransferase)
- P4HB (prolyl 4-hydroxylase subunit beta)
- CEL (carboxyl ester lipase)
- APOC3 (apolipoprotein C3)
- CD36 (CD36 molecule (CD36 blood group))
- MOGAT3 (monoacylglycerol O-acyltransferase 3)
- LIPA (lipase A, lysosomal acid type)
- CPT2 (carnitine palmitoyltransferase 2)
- CETP (cholesteryl ester transfer protein)
- PNLIPRP1 (pancreatic lipase related protein 1)
- PNPLA4 (patatin like domain 4, phospholipase and triacylglycerol lipase)
- APOA4 (apolipoprotein A4)
- CES1 (carboxylesterase 1)
- LIPE (lipase E, hormone sensitive type)
- MOGAT2 (monoacylglycerol O-acyltransferase 2)
- PLB1 (phospholipase B1)
- LPL (lipoprotein lipase)

Link: http://www.hmdb.ca/metabolites/HMDB53350
